Gene set: ligase activity, forming carbon-nitrogen bonds
Species: Homo sapiens
Database: Harmonizome dataset GO Molecular Function Annotations 2015
Description: Catalysis of the joining of two molecules, or two groups within a single molecule, via a carbon-nitrogen bond, with the concomitant hydrolysis of the diphosphate bond in ATP or a similar triphosphate. (Gene Ontology, GO_0016879)
Link: http://amigo.geneontology.org/amigo/term/GO:0016879
Set type: molecular function

Genes (57):
- ACACA (acetyl-CoA carboxylase alpha)
- ACACB (acetyl-CoA carboxylase beta)
- ADSS1 (adenylosuccinate synthase 1)
- ADSS2 (adenylosuccinate synthase 2)
- ASNS (asparagine synthetase (glutamine-hydrolyzing))
- ASNSD1 (asparagine synthetase domain containing 1)
- ASS1 (argininosuccinate synthase 1)
- ATG12 (autophagy related 12)
- ATG3 (autophagy related 3)
- ATG5 (autophagy related 5)
- BTD (biotinidase)
- CAD (carbamoyl-phosphate synthetase 2, aspartate transcarbamylase, and dihydroorotase)
- CARNS1 (carnosine synthase 1)
- CPS1 (carbamoyl-phosphate synthase 1)
- CTPS1 (CTP synthase 1)
- CTPS2 (CTP synthase 2)
- DPH6 (diphthamine biosynthesis 6)
- FAAH (fatty acid amide hydrolase)
- FAAH2 (fatty acid amide hydrolase 2)
- FPGS (folylpolyglutamate synthase)
- GART (phosphoribosylglycinamide formyltransferase, phosphoribosylglycinamide synthetase, phosphoribosylaminoimidazole synthetase)
- GATB (glutamyl-tRNA amidotransferase subunit B)
- GATC (glutamyl-tRNA amidotransferase subunit C)
- GCLC (glutamate-cysteine ligase catalytic subunit)
- GCLM (glutamate-cysteine ligase modifier subunit)
- GLUL (glutamate-ammonia ligase)
- GMPS (guanosine monophosphate synthase)
- GSS (glutathione synthetase)
- HLCS (holocarboxylase synthetase)
- LGSN (lengsin, lens protein with glutamine synthetase domain)
- LIAS (lipoic acid synthetase)
- MCCC1 (methylcrotonyl-CoA carboxylase subunit 1)
- MTHFD1 (methylenetetrahydrofolate dehydrogenase, cyclohydrolase and formyltetrahydrofolate synthetase 1)
- MTHFD1L (methylenetetrahydrofolate dehydrogenase (NADP+ dependent) 1 like)
- MTHFD2 (methylenetetrahydrofolate dehydrogenase (NADP+ dependent) 2, methenyltetrahydrofolate cyclohydrolase)
- MTHFD2L (methylenetetrahydrofolate dehydrogenase (NADP+ dependent) 2 like)
- NADSYN1 (NAD synthetase 1)
- PAICS (phosphoribosylaminoimidazole carboxylase and phosphoribosylaminoimidazolesuccinocarboxamide synthase)
- PC (pyruvate carboxylase)
- PCCA (propionyl-CoA carboxylase subunit alpha)
- PFAS (phosphoribosylformylglycinamidine synthase)
- PPCS (phosphopantothenoylcysteine synthetase)
- QRSL1 (glutaminyl-tRNA amidotransferase subunit QRSL1)
- RAG1 (recombination activating 1)
- RIMKLA (ribosomal modification protein rimK like family member A)
- RIMKLB (ribosomal modification protein rimK like family member B)
- RNF41 (ring finger protein 41)
- RNF8 (ring finger protein 8)
- SYVN1 (synoviolin 1)
- TPGS1 (tubulin polyglutamylase complex subunit 1)
- TRIM25 (tripartite motif containing 25)
- TTL (tubulin tyrosine ligase)
- TTLL1 (TTL family tubulin polyglutamylase complex subunit L1)
- TTLL10 (tubulin tyrosine ligase like 10)
- TTLL3 (tubulin tyrosine ligase like 3)
- UBA3 (ubiquitin like modifier activating enzyme 3)
- UBE2M (ubiquitin conjugating enzyme E2 M)
